GO term: lymphocyte activation involved in immune response
Species: Rattus norvegicus
Database: Gene Ontology annotations
Description: A change in morphology and behavior of a lymphocyte resulting from exposure to a specific antigen, mitogen, cytokine, chemokine, cellular ligand, or soluble factor, leading to the initiation or perpetuation of an immune response.
Identifier: GO:0002285
Parent terms: is a leukocyte activation involved in immune response; is a lymphocyte activation
Child terms with annotated genes: T cell activation involved in immune response (74); B cell activation involved in immune response (70); natural killer cell activation involved in immune response (19)
Aspect: biological process
Evidence codes: IEA electronic annotation; ISO sequence orthology

Genes annotated directly (4):
- Irf8 (interferon regulatory factor 8): involved in, IEA
- Irf4 (interferon regulatory factor 4): involved in, IEA
- Nfkbiz (NFKB inhibitor zeta): involved in, IEA; ISO
- Irf9 (interferon regulatory factor 9): involved in, IEA

Further genes annotated to more specific terms (135):
St3gal1, Stxbp2, Notch2, Il21, Men1, Plcl2, Unc13d, Fgl2, Aicda, Ifna1, Slc11a1, Myb, Ifng, Eif2ak4, Il4, Rnf8, Sanbr, Stat1, Slfn2, Pou2af1, Cd19, Exo1, Cmtm7, Abl1, Gpr183,
Lcp1, Hspd1, Vamp7, Lig4, Tbx21, Otud5, Cdh17, C10h17orf99, Il6, Kctd9, Mfng, Psen1, Exosc3, Hmgb1, Cd40lg, Fcgr3a, Ifna5, Tsc1, Pcyt1a, Exosc6, Spn, Il12b, Il10, Mdk, Ercc1,
LOC120103159, Icam1, Vamp8, Rag2, F2rl1, Nkg7, Taok3, Ifne, Tmem98, Cdr2, Swap70, Lef1, Nkx2-3, Tyrobp, Trem2, Il6r, Lgals8, Tnfsf18, Fcer1g, Rora, Nbn, Cd74, Kmt2a, Stat3, Cd244l1,
Rorc, Dock11, Lfng, Ung, Ifna4, Ifnb1, Bcl3, LOC120103158, Slamf6, Ifna4l1, Rnf168, Plcg2, Ly9, Xrcc4, Dll1, Clec4e, Il18r1, Ifnk, Sema6d, Ptk2b, Entpd7, Ada, Snap23, Lgals1, Ccr6,
Itm2a, Itgal, Muc19, Stx11, Cd180, Jmjd1c, Eomes, Cracr2a, Msh2, Cd86, Adam10, Tp53, Stat6, Phf14, Mtor, Enpp1, Plxna1, Psen2, Coro1a, Gapt, Tlr4, Rps6, Gata3, Sema4a, Spi1,
Mlh1, Batf, Clec4d, Relb, Apbb1ip, Msh6, Dock10, Rab27a, Itfg2, Stat4
